Organism: Homo sapiens
Source: Enrichr library Rummagene kinases
Set type: gene sets mined from supplementary tables of open-access papers
Resource: https://rummagene.com/

Genes (31):
- CD79B (CD79b molecule)
- AURKB (aurora kinase B)
- BRAF (B-Raf proto-oncogene, serine/threonine kinase)
- AKT3 (AKT serine/threonine kinase 3)
- CARD11 (caspase recruitment domain family member 11)
- ATRX (ATRX chromatin remodeler)
- AR (androgen receptor)
- CCND2 (cyclin D2)
- CDC73 (cell division cycle 73)
- AXL (AXL receptor tyrosine kinase)
- CDH1 (cadherin 1)
- CBL (Cbl proto-oncogene)
- ARID2 (AT-rich interaction domain 2)
- ALK (ALK receptor tyrosine kinase)
- ARID1A (AT-rich interaction domain 1A)
- BRCA1 (BRCA1 DNA repair associated)
- BCOR (BCL6 corepressor)
- BRCA2 (BRCA2 DNA repair associated)
- AKT1 (AKT serine/threonine kinase 1)
- ATR (ATR checkpoint kinase)
- BCL2 (BCL2 apoptosis regulator)
- ASXL1 (ASXL transcriptional regulator 1)
- CD79A (CD79a molecule)
- BTK (Bruton tyrosine kinase)
- AKT2 (AKT serine/threonine kinase 2)
- BAP1 (BRCA1 associated deubiquitinase 1)
- ARAF (A-Raf proto-oncogene, serine/threonine kinase)
- ATM (ATM serine/threonine kinase)
- APC (APC regulator of Wnt signaling pathway)
- CCNE1 (cyclin E1)
- CCND1 (cyclin D1)

Set: PMC5078889-12916 2016 705 MOESM1 ESM.docx-2-ABL1 ABL1
Study: PMC5078889
